Organism: Homo sapiens
Source: Enrichr library Virus-Host PPI P-HIPSTer 2020
Set type: human proteins that interact, or are predicted to interact, with a virus or viral protein
Resource: http://phipster.org/

Genes (19):
FN1, YWHAQ, GRB2, TUBB, ESR1, YWHAG, YWHAH, APP, TUBA1A, YWHAE, STAT1, YWHAZ, CD8A, ATM, YWHAB, SRC, NPM1, STAT3, SFN

Set: Human parechovirus VP0 protein (gene: polyprotein)
